ZNF266 (zinc finger protein 266)
Homo sapiens, ChIP-Atlas target genes

Method: ChIP-seq peaks within 1 kb of the transcription start site, averaged over public experiments; at most 1,000 genes are listed

Genes ranked by mean peak score (128):
- ZNF28 (zinc finger protein 28)
- LIN9 (lin-9 DREAM MuvB core complex component)
- ZNF765-ZNF761 (ZNF765-ZNF761 readthrough)
- ZNF765 (zinc finger protein 765)
- LSM8 (LSM8 homolog, U6 small nuclear RNA associated)
- CASC3 (CASC3 exon junction complex subunit)
- SUV39H2 (SUV39H2 histone lysine methyltransferase)
- TTC1 (tetratricopeptide repeat domain 1)
- PCDHGA11 (protocadherin gamma subfamily A, 11)
- MTO1 (mitochondrial tRNA translation optimization 1)
- CYP4F11 (cytochrome P450 family 4 subfamily F member 11)
- RANGAP1 (Ran GTPase activating protein 1)
- STAT6 (signal transducer and activator of transcription 6)
- RRN3 (RNA polymerase I transcription factor RRN3)
- USP54 (ubiquitin specific peptidase 54)
- RND1 (Rho family GTPase 1)
- TEX19 (testis expressed 19)
- MED21 (mediator complex subunit 21)
- ZNF83 (zinc finger protein 83)
- ZNF529 (zinc finger protein 529)
- B4GALNT1 (beta-1,4-N-acetyl-galactosaminyltransferase 1)
- MDGA1 (MAM domain containing glycosylphosphatidylinositol anchor 1)
- TSHZ2 (teashirt zinc finger homeobox 2)
- KAT8 (lysine acetyltransferase 8)
- STX6 (syntaxin 6)
- PANX1 (pannexin 1)
- SCGB1C2 (secretoglobin family 1C member 2)
- FLRT3 (fibronectin leucine rich transmembrane protein 3)
- PHACTR4 (phosphatase and actin regulator 4)
- ZNF813 (zinc finger protein 813)
- FMN1 (formin 1)
- PAXBP1 (PAX3 and PAX7 binding protein 1)
- SCOC (short coiled-coil protein)
- ZNF790 (zinc finger protein 790)
- MTRNR2L8 (MT-RNR2 like 8 (pseudogene))
- RGPD2 (RANBP2 like and GRIP domain containing 2)
- RGPD1 (RANBP2 like and GRIP domain containing 1)
- ZNF383 (zinc finger protein 383)
- PRRT4 (proline rich transmembrane protein 4)
- SDC4 (syndecan 4)
- PPIL3 (peptidylprolyl isomerase like 3)
- NIF3L1 (NGG1 interacting factor 3 like 1)
- NLGN1 (neuroligin 1)
- SPATS2L (spermatogenesis associated serine rich 2 like)
- POLR2J3 (RNA polymerase II subunit J3)
- BZW2 (basic leucine zipper and W2 domains 2)
- RPL36 (ribosomal protein L36)
- SPRING1 (SREBF pathway regulator in golgi 1)
- SCGB1C1 (secretoglobin family 1C member 1)
- RNFT2 (ring finger protein, transmembrane 2)
- ZNF382 (zinc finger protein 382)
- ZNF829 (zinc finger protein 829)
- ZNF568 (zinc finger protein 568)
- ZNF527 (zinc finger protein 527)
- PTPRU (protein tyrosine phosphatase receptor type U)
- NOL6 (nucleolar protein 6)
- ZNF780A (zinc finger protein 780A)
- ZNF850 (zinc finger protein 850)
- PIGV (phosphatidylinositol glycan anchor biosynthesis class V)
- TOB1 (transducer of ERBB2, 1)
- DAGLB (diacylglycerol lipase beta)
- WASF2 (WASP family member 2)
- RAB7B (RAB7B, member RAS oncogene family)
- MSLN (mesothelin)
- BRWD3 (bromodomain and WD repeat domain containing 3)
- CD300A (CD300a molecule)
- GBA1 (glucosylceramidase beta 1)
- MTRNR2L2 (MT-RNR2 like 2 (pseudogene))
- ZNF233 (zinc finger protein 233)
- HOXB13 (homeobox B13)
- CD160 (CD160 molecule)
- CWC25 (CWC25 spliceosome associated protein)
- ARHGAP21 (Rho GTPase activating protein 21)
- LOC112694756 (uncharaterized LOC112694756)
- CATSPERG (catsper channel auxiliary subunit gamma)
- WNT8A (Wnt family member 8A)
- PLA2G7 (phospholipase A2 group VII)
- ARSA (arylsulfatase A)
- PABPN1 (poly(A) binding protein nuclear 1)
- ZNF283 (zinc finger protein 283)
- FAIM (Fas apoptotic inhibitory molecule)
- MTFMT (mitochondrial methionyl-tRNA formyltransferase)
- COL6A1 (collagen type VI alpha 1 chain)
- UBE2QL1 (ubiquitin conjugating enzyme E2 QL1)
- SCN1B (sodium voltage-gated channel beta subunit 1)
- ERAP1 (endoplasmic reticulum aminopeptidase 1)
- RRP1B (ribosomal RNA processing 1B)
- HSF2BP (heat shock transcription factor 2 binding protein)
- ACTN2 (actinin alpha 2)
- ABHD17A (abhydrolase domain containing 17A, depalmitoylase)
- SPSB1 (splA/ryanodine receptor domain and SOCS box containing 1)
- SMAP2 (small ArfGAP2)
- TRIM15 (tripartite motif containing 15)
- ZNF675 (zinc finger protein 675)
- ZFYVE19 (zinc finger FYVE-type containing 19)
- SPACA6 (sperm acrosome associated 6)
- POLDIP3 (DNA polymerase delta interacting protein 3)
- DNAJC17 (DnaJ heat shock protein family (Hsp40) member C17)
- ZNF345 (zinc finger protein 345)
- MAST2 (microtubule associated serine/threonine kinase 2)
- MGST3 (microsomal glutathione S-transferase 3)
- BTN3A2 (butyrophilin subfamily 3 member A2)
- ARHGAP28 (Rho GTPase activating protein 28)
- SOX8 (SRY-box transcription factor 8)
- LMF1 (lipase maturation factor 1)
- RASD2 (RASD family member 2)
- RSPH4A (radial spoke head component 4A)
- RAD52 (RAD52 DNA repair protein)
- ADA (adenosine deaminase)
- TNPO3 (transportin 3)
- GPR137 (G protein-coupled receptor 137)
- ZKSCAN2 (zinc finger with KRAB and SCAN domains 2)
- ZNF773 (zinc finger protein 773)
- FBXW4 (F-box and WD repeat domain containing 4)
- IDS (iduronate 2-sulfatase)
- ZNF566 (zinc finger protein 566)
- ZNF260 (zinc finger protein 260)
- TMEM114 (transmembrane protein 114)
- DLGAP3 (DLG associated protein 3)
- TMEM98 (transmembrane protein 98)
- OPN4 (opsin 4)
- WSCD1 (WSC domain sialate O sulfotransferase 1)
- OSGEP (O-sialoglycoprotein endopeptidase)
- APEX1 (apurinic/apyrimidinic endodeoxyribonuclease 1)
- ECE1 (endothelin converting enzyme 1)
- FOXS1 (forkhead box S1)
- RASGRF2 (Ras protein specific guanine nucleotide releasing factor 2)
- ASGR2 (asialoglycoprotein receptor 2)
